Encephalitozoon hellem: curated Gene Ontology annotations
Source: UniProt-GOA
Evidence codes: ISS sequence or structural similarity

GTPase activity (molecular function, GO:0003924)
- TUB1 (Tubulin alpha chain): enables, ISS
